Relations of Homo sapiens UFD1 in MSigDB transcription factor motif sets, through Pathway Commons

UFD1 has its expression controlled by E2F1; ELK1; GABPA; GABPB2; MAFG; NFE2L1; SMAD1; TFDP1.